Organism: Homo sapiens
Source: Harmonizome dataset Pathway Commons Protein-Protein Interactions
Set type: interacting protein
Association: protein-protein associations from low-throughput or high-throughput protein-protein interaction data
Measurement: association by data aggregation

Genes (206):
ABCE1, ACLY, ACSL5, ACTA1, ACTB, ACTG1, ACTR10, ACTR1A, AFG3L2, AIFM1, ALDH8A1, AP1G2, AP2M1, AP3B1, APP, ATP2A2, ATP5F1A, ATP5PO, CALML5, CAMK2G, CAPZA1, CAPZA2, CARMIL1, CCT3, CCT5,
CD2AP, CDK1, CDK2, CHD3, CKAP5, CNOT1, CNOT12, CNP, COPE, COPG2, COQ8A, COX6C, CSNK2B, CUL3, CYFIP1, CYFIP2, DCTN1, DCTN2, DCTN3, DCTN4, DCTN5, DCTN6, DDB1, DDX3X, DDX5,
DHX16, DIAPH1, DIS3, DNAJA1, DPM3, EEF1G, EEF2, EFTUD2, EIF3L, FARSA, GTF2I, H2AC19, H2BC3, HACD3, HELLS, HK1, HLA-DPA1, HLA-DPB1, HLA-DQA1, HLA-DQA2, HLA-DQB1, HLA-DQB2, HLA-DRA, HLA-DRB1, HLA-DRB3,
HLA-DRB4, HLA-DRB5, HNRNPH3, HNRNPR, HSPB1, IGHA1, IGKC, IPO5, IQGAP3, KHSRP, KIF23, KIF2A, KLHL2, KPNB1, LAS1L, LBR, LDHA, LDHAL6A, LDHB, LMNB1, LRRC47, LRRK2, MAGED2, MAPK6, MCM3,
MMS19, MOGS, MSH2, MSH5, MTHFD2, MYL1, MYL6, MYO1B, MYO1C, MYO1D, NAT1, NCLN, NDUFB4, NOMO2, NTPCR, NUCLEOLIN, NUP107, NUP133, NUP160, PCNA, PFKP, PGM3, PHB1, PKM, PLEKHO2,
POLD1, PRPF6, PSMC6, PSMD2, PSMD5, PSMD6, PTCD3, PTGS2, PYCR1, PYGB, RABEP1, RACK1, RBM39, RO60, RPL10A, RPL11, RPL12, RPL13, RPL14, RPL19, RPL23, RPL23A, RPL24, RPL3, RPLP0,
RPS11, RPS14, RPS15A, RPS16, RPS19, RPS2, RPS20, RPS23, RPS27, RPS3, RPS3A, RPS4Y1, RPS5, RPS7, RPS8, SAMHD1, SEH1L, SENP3, SF3B2, SF3B3, SFXN1, SH3KBP1, SHCBP1, SLC25A1, SLC25A11,
SLC25A22, SLC25A4, SLC25A5, SLC25A6, SLFN5, SMAD6, SMAP1, SNAP29, SPTLC1, SSR4, THOC1, TK1, TOR1AIP1, TP53, TRAP1, TUBA1A, TUBG1, TUFM, UBC, UBE3C, VPS4A, WASF1, WASF2, WASHC2A, WASHC2C,
WASHC4, WASHC5, WDR5, YME1L1, YWHAE, ZDHHC17

Set: ACTR1B
ARP1 actin-related protein 1 homolog B, centractin beta (yeast). This gene encodes a 42.3 kD subunit of dynactin, a macromolecular complex consisting of 10 subunits ranging in size from 22 to 150 kD. Dynactin binds to both microtubules and cytoplasmic dynein and is involved in a diverse array of cellular functions, including ER-to-Golgi transport, the centripetal movement of lysosomes and endosomes, spindle formation, chromosome movement, nuclear positioning, and axonogenesis. This subunit, like ACTR1A, is an actin-related protein. These two proteins, which are of equal length and share 90% amino acid identity, are present in a constant ratio of approximately 1:15 in the dynactin complex. [provided by RefSeq, Aug 2008] (NCBI Entrez Gene Database, 10120)
Link: http://www.ncbi.nlm.nih.gov/gene/10120
